Cell type: Naive T(Th0) cell, Nasopharynx, Nasopharyngeal Cancer
Species: Homo sapiens
Database: CellMarker 2.0
Cell Ontology: CL:0000898
Papers: Comprehensive single-cell sequencing reveals the stromal dynamics and tumor-specific characteristics in the microenvironment of nasopharyngeal carcinoma. Nature communications 2021 (PMID 33750785)
Tissue: Nasopharynx
Condition: Nasopharyngeal Cancer

Marker genes (1):
- CCR7 (C-C motif chemokine receptor 7): experiment (PMID 33750785)
